vasoactive intestinal polypeptide receptor activity
Mus musculus, Gene Ontology annotations

Combining with vasoactive intestinal polypeptide to initiate a change in cell activity.

Identifier: GO:0004999
Parent terms: is a G protein-coupled receptor activity
Aspect: molecular function
Evidence codes: IBA biological aspect of ancestor; IEA electronic annotation; ISO sequence orthology; ISS sequence or structural similarity; TAS traceable author statement

Genes annotated directly (3):
- Vipr1 (vasoactive intestinal peptide receptor 1): enables, IEA; ISS; IBA; ISO
- Vipr2 (vasoactive intestinal peptide receptor 2): enables, IEA; IBA; ISO
- Adcyap1r1 (adenylate cyclase activating polypeptide 1 receptor 1): enables, TAS PMID:9729410; IEA
